Carbamoylcholine
Homo sapiens, Probes & Drugs

Targets (25):
- ACHE (acetylcholinesterase (Yt blood group)): biochemical pActivity 6.14
- AMPC: biochemical pActivity 5.3
- ARRB1 (arrestin beta 1): biochemical pActivity 5.78
- CHRM1 (cholinergic receptor muscarinic 1): biochemical pActivity 6.58; cellular pActivity 8.17
- CHRM2 (cholinergic receptor muscarinic 2): agonist; biochemical pActivity 4.95; cellular pActivity 6.45
- CHRM3 (cholinergic receptor muscarinic 3): biochemical pActivity 6.58; cellular pActivity 8.17
- CHRM4 (cholinergic receptor muscarinic 4): biochemical pActivity 6.58; cellular pActivity 8.17
- CHRM5 (cholinergic receptor muscarinic 5): biochemical pActivity 6.58; cellular pActivity 8.17
- CHRNA1 (cholinergic receptor nicotinic alpha 1 subunit): biochemical pActivity 5.12
- CHRNA10 (cholinergic receptor nicotinic alpha 10 subunit): biochemical pActivity 6.35
- CHRNA2 (cholinergic receptor nicotinic alpha 2 subunit): biochemical pActivity 6.35
- CHRNA3 (cholinergic receptor nicotinic alpha 3 subunit): biochemical pActivity 5.42
- CHRNA4 (cholinergic receptor nicotinic alpha 4 subunit): biochemical pActivity 6.35
- CHRNA5 (cholinergic receptor nicotinic alpha 5 subunit): biochemical pActivity 5.49
- CHRNA6 (cholinergic receptor nicotinic alpha 6 subunit): biochemical pActivity 6.35
- CHRNA7 (cholinergic receptor nicotinic alpha 7 subunit): biochemical pActivity 6.35
- CHRNA9 (cholinergic receptor nicotinic alpha 9 subunit): biochemical pActivity 6.35
- CHRNB2 (cholinergic receptor nicotinic beta 2 subunit): biochemical pActivity 6.35
- CHRNB3 (cholinergic receptor nicotinic beta 3 subunit): biochemical pActivity 6.35
- CHRNB4 (cholinergic receptor nicotinic beta 4 subunit): biochemical pActivity 6.35
- GPM3: biochemical pActivity 5.83
- HTR1A (5-hydroxytryptamine receptor 1A): cellular pActivity 5.22
- LMNA (lamin A/C): biochemical pActivity 4.85
- MLN (motilin): biochemical pActivity 6.8
- TSHR (thyroid stimulating hormone receptor): biochemical pActivity 5.1
